GO term: regulation of plasma membrane organization
Species: Macaca mulatta
Database: Gene Ontology annotations
Description: Any process that modulates the frequency, rate or extent of plasma membrane organization.
Identifier: GO:1903729
Synonyms: regulation of plasma membrane organisation
Parent terms: is a regulation of cellular component organization
Regulates: regulates plasma membrane organization
Child terms with annotated genes: regulation of membrane tubulation (5); regulation of plasma membrane raft polarization (1); regulation of plasma membrane repair (3); regulation of phosphatidylserine exposure on apoptotic cell surface (1)
Aspect: biological process
Evidence codes: IEA electronic annotation

Genes annotated directly (1):
- ATP8B1 (ATPase phospholipid transporting 8B1): involved in, IEA

Further genes annotated to more specific terms (10):
ASAP1, ATP10A, DNM2, FASLG, GSN, MYH9, RAB3A, SH3GLB1, TSPAN6, WASL
